familial hypercholesterolemia
Homo sapiens, DISEASES (Jensen lab), knowledge channel; confidence from 1 to 5

A familial hyperlipidemia characterized by very high levels of low-density lipoprotein (LDL) and early cardiovascular disease.

Identifier: DOID:13810
Synonyms: APOA2-RELATED CONDITION; familial hyperbetalipoproteinaemia; familial hypercholesteremia; familial hypercholesterolemias; FH; FHC
Parent terms: is a Hypercholesterolemia; is a Hyperlipoproteinemia Type II

Genes annotated directly: confidence 5, MedlinePlus (4):
- APOB (apolipoprotein B)
- LDLR (low density lipoprotein receptor)
- LDLRAP1 (low density lipoprotein receptor adaptor protein 1)
- PCSK9 (proprotein convertase subtilisin/kexin type 9)
